Panel: Mendeliome (part 9 of 24)
Species: Homo sapiens
Database: PanelApp Australia gene panels (green: diagnostic grade; amber: borderline; red: low evidence)
Description: This panel was developed and is maintained by VCGS, and contains genes currently associated with Mendelian gene disorders. This excludes genes listed in the Incidentalome. It is a consensus panel used by RMH.

Genes on the panel, continued:
- PHLPP2: red, (monoallelic; Hypertrophic cardiomyopathy MONDO:0005045, PHLPP2-related) PMID:40634996 PMID:29628444
- SFTPA1: green, (both monoallelic and biallelic (but biallelic mutations cause a more severe disease form); Idiopathic pulmonary fibrosis; Interstitial lung disease 1, MIM#	619611) PMID:31601679 PMID:30854216
- SCO1: green, (biallelic; Mitochondrial complex IV deficiency, nuclear type 4, MIM# 619048) PMID:11013136 PMID:19295170
- VGLL2: green, (biallelic; Syngnathia, MONDO:0015409, VGLL2-related)
- TIMP2: amber, (monoallelic; Recurrent pregnancy loss susceptibility, MONDO:0000144) PMID:20847186 PMID:34756330
- SPOP: green, (monoallelic; Nabais Sa-de Vries syndrome, type 1 MIM#618828; Nabais Sa-de Vries syndrome, type 2, MIM#618829) PMID:32109420
- FEZF1: amber, (biallelic; Hypogonadotropic hypogonadism 22, with or without anosmia, MIM# 616030) PMID:25192046 PMID:32400067
- MAPKBP1: green, (biallelic; Nephronophthisis 20, MIM# 617271; MONDO:0014997) PMID:28089251 PMID:33623699
- TFAM: green, (biallelic; Mitochondrial DNA depletion syndrome 15 (hepatocerebral type)	MIM#617156; Perrault syndrome) PMID:27448789 PMID:29021295
- VANGL2: red, (monoallelic; Neural tube defects, MIM# 182940) PMID:20558380 PMID:20738329
- YARS1 (tyrosyl-tRNA synthetase 1): green, (both monoallelic and biallelic; Charcot-Marie-Tooth disease, dominant intermediate C, MIM# 608323; MONDO:0012012) PMID:30304524 PMID:29232904
- CWC27: green, (biallelic; Retinitis pigmentosa with or without skeletal anomalies, MIM# 250410) PMID:28285769 PMID:31481716
- UGGT1: green, (biallelic; Congenital disorder of glycosylation, type IICC, MIM# 621381)
- FOXK2: red, (monoallelic; Myopathy, MONDO:0005336, FOXK2-related) PMID:40410591
- DDB2: green, (biallelic; Xeroderma pigmentosum, group E, DDB-negative subtype, MIM# 278740) PMID:33276309 PMID:32530099
- STX4: amber, (biallelic; Deafness, autosomal recessive 123, MIM#	620745) PMID:36355422 PMID:35599850
- CREB3: amber, (biallelic; Retinal degeneration, MONDO:0004580, CREB3-related)
- IL13: red, (unknown; {Allergic rhinitis, susceptibility to} 607154; {Asthma, susceptibility to} 600807)
- ACADM: green, (biallelic; Acyl-CoA dehydrogenase, medium chain, deficiency of, MIM# 201450)
- CDO1: amber, (monoallelic; Syndromic disease, MONDO:0002254, CDO1-related) PMID:39949058
- PEX7: green, (biallelic; Peroxisome biogenesis disorder 9B, MIM# 614879; Rhizomelic chondrodysplasia punctata, type 1, MIM# 215100) PMID:11781871 PMID:12522768
- SGK3: red, (monoallelic; Hypophosphatemic rickets) PMID:31821448
- MTSS2: green, (monoallelic; Intellectual developmental disorder with ocular anomalies and distinctive facial features	MIM#620086) PMID:39890443
- PAN2: green, (biallelic; Developmental delay with variable cardiac and renal congenital anomalies and dysmoprhic facies, MIM# 621384) PMID:29620724
- ZNF711: green, (x-linked; Mental retardation, X-linked 97; OMIM #300803) PMID:27993705 PMID:19377476
- PRIMA1: red, (biallelic; Frontal Lobe Epilepsy MONDO:0002612) PMID:26339676
- DCAF17: green, (biallelic; Woodhouse-Sakati syndrome, MIM# 241080) PMID:19026396 PMID:20507343
- PIGB: green, (biallelic; Developmental and epileptic encephalopathy 80, MIM# 618580) PMID:31256876
- SECISBP2: green, (biallelic; Thyroid hormone metabolism, abnormal, MIM# 609698) PMID:16228000 PMID:19602558
- NHLH2 (nescient helix-loop-helix 2): red, (biallelic; Hypogonadotropic hypogonadism 27 without anosmia , MIM# 619755) PMID:35066646
- TMEM240: green, (monoallelic; Spinocerebellar ataxia 21, MIM# 607454) PMID:25070513
- XPC: green, (biallelic; Xeroderma pigmentosum, group C, MIM# 278720; MONDO:0010211) PMID:10447254
- BLOC1S6: green, (biallelic; Hermansky-Pudlak syndrome 9, MIM# 614171) PMID:32245340 PMID:33543539
- USP33: red, (monoallelic; Renal hypertension MONDO:0001105) PMID:36928819
- TRIT1 (tRNA isopentenyltransferase 1): green, (biallelic; Combined oxidative phosphorylation deficiency 35, MIM#617873) PMID:32088416 PMID:24901367
- GLCCI1: red, (monoallelic; {Glucocorticoid therapy, response to} 614400)
- RTF1: green, (monoallelic; Neurodevelopmental disorder, MONDO:0700092, RTF1-related) PMID:40770811 PMID:33057194
- ASTE1: red, (monoallelic; palmar and plantar fibromatosis) PMID:29104234
- TPM4: green, (monoallelic; Bleeding disorder, platelet-type, 25, MIM# 620486) PMID:28134622 PMID:31249973
- PRKACB: green, (monoallelic; Cardioacrofacial dysplasia 2, MIM# 619143; Postaxial hand polydactyly) PMID:33058759
- CHRND: green, (biallelic; Myasthenic syndrome, congenital, 3B, fast-channel, MIM#616322; Myasthenic syndrome, congenital, 3C, associated with acetylcholine receptor deficiency, MIM#61632) PMID:16916845 PMID:11435464
- CFB: green, (both monoallelic and biallelic; Complement factor B deficiency, MIM# 615561; {Hemolytic uremic syndrome, atypical, susceptibility to, 4} 612924) PMID:24152280 PMID:17182750
- FOXL1: red, (monoallelic; Otosclerosis 11 #MIM620576; Congenital heart disease, MONDO:0005453)
- TXNDC15: green, (biallelic; Meckel syndrome 14, MIM# 619879) PMID:30851085 PMID:27894351
- ADCY1: red, (biallelic; Deafness, autosomal recessive 44, MIM# 610154) PMID:24482543
- LAMB3: green, (both monoallelic and biallelic (but biallelic mutations cause a more severe disease form); Amelogenesis imperfecta, type IA, MIM# 104530; Epidermolysis bullosa, junctional 1A, intermediate MIM#226650) PMID:11023379 PMID:7706760
- RRP7A (ribosomal RNA processing 7 homolog A): amber, (biallelic; Microcephaly 28, primary, autosomal recessive MIM#619453) PMID:33199730
- PAPSS2: green, (biallelic; Brachyolmia 4 with mild epiphyseal and metaphyseal changes MIM#612847) PMID:22791835 PMID:25594860
- CFAP20: green, (biallelic; Retinitis pigmentosa (MONDO:0019200), CFAP20-related)
- SCARF2: green, (biallelic; Van den Ende-Gupta syndrome, MIM# 600920) PMID:20887961 PMID:23808541
- STAT1: green, (both monoallelic and biallelic; Immunodeficiency 31A, mycobacteriosis, autosomal dominant, MIM# 614892; Immunodeficiency 31B, mycobacterial and viral infections, autosomal recessive, MIM# 6137) PMID:16934001 PMID:22573496
- GFM2: green, (biallelic; Combined oxidative phosphorylation deficiency 39, OMIM #618397) PMID:22700954 PMID:26016410
- RASA1: green, (monoallelic; Capillary malformation-arteriovenous malformation 1, MIM#608354) PMID:14639529 PMID:29891884
- JAK2: amber, (monoallelic; Thrombocythaemia 3, MIM# 614521) PMID:22397670 PMID:35129130
- DNAJC5: green, (monoallelic; Ceroid lipofuscinosis, neuronal, 4 (Kufs type), MONDO:0008083) PMID:22978711 PMID:21820099
- IBA57: green, (biallelic; Multiple mitochondrial dysfunctions syndrome 3, MIM#615330; Spastic paraplegia 74, autosomal recessive MIM#616451) PMID:23462291 PMID:25971455
- NECAP1: amber, (biallelic; Epileptic encephalopathy, early infantile, 21, MIM#615833) PMID:24399846 PMID:30626896
- EMC10: green, (biallelic; Neurodevelopmental disorder with dysmorphic facies and variable seizures, MIM# 619264) PMID:32869858 PMID:33531666
- ICAM1: red, (unknown)
- ATR: green, (biallelic; Seckel syndrome 1, MIM# 210600) PMID:12640452 PMID:19620979
- VPS16: green, (both monoallelic and biallelic; Dystonia 30, MIM#619291; mucopolysaccharidosis-like disorder, VPS16-related MONDO#0100365) PMID:32808683 PMID:33938619
- SNAPIN: green, (biallelic; Neurodevelopmental disorder with structural brain abnormalities and craniofacial abnormalities, MIM# 621393) PMID:40930097 PMID:26539891
- HSPB1: green, (both monoallelic and biallelic; Charcot Marie Tooth disease, axonal, type 2F, 606595; MONDO:0011687) PMID:21785432 PMID:15122254
- DNAAF2: green, (biallelic; Ciliary dyskinesia, primary, 10, MIM# 612518) PMID:19052621 PMID:32638265
- CHCHD4: red, (biallelic; Mitochondrial disease, MONDO:0044970, CHCHD4-related) PMID:41981912 PMID:26004228
- RNPC3: green, (biallelic; Pituitary hormone deficiency, combined or isolated, 7, MIM# 618160) PMID:29866761 PMID:32462814
- ART4: amber, (biallelic; {Macular degeneration, age-related, 8} MIM#613778) PMID:33206405
- CSF1R: green, (both monoallelic and biallelic; Brain abnormalities, neurodegeneration, and dysosteosclerosis, (MIM#618476); Leukoencephalopathy, diffuse hereditary, with spheroids, (MIM#221820)) PMID:24198292 PMID:25563800
- TUBGCP2: green, (biallelic; Pachygyria, microcephaly, developmental delay, and dysmorphic facies, with or without seizures, OMIM # 618737; Lissencephaly) PMID:31630790
- MTERF3: amber, (biallelic; Mitochondrial disease (MONDO:0044970), MTERF3-related) PMID:40543543
- TMEM151A: green, (monoallelic; episodic kinesigenic dyskinesia MONDO:0044202) PMID:34820915 PMID:34518509
- MRAP2: green, (monoallelic; Susceptibility to obesity, MIM#615457) PMID:40822950 PMID:39574659
- SNORA31: green, (monoallelic; {Encephalopathy, acute, infection-induced (herpes-specific), susceptibility to, 1}, MIM# 619396) PMID:31806906
- FAT4: green, (biallelic; Hennekam lymphangiectasia-lymphedema syndrome 2 MIM#616006; Van Maldergem syndrome 2 MIM#615546) PMID:29681106
- ALG13: green, (x-linked; Congenital disorder of glycosylation, type Is (MIM# 300884)) PMID:23033978 PMID:23934111
- ADSL: green, (biallelic; Adenylosuccinase deficiency MIM#103050) PMID:1302001 PMID:22180458
- GJB1: green, (x-linked; Charcot-Marie-Tooth neuropathy, X-linked dominant, 1, MIM# 302800; MONDO:0010549) PMID:8266101 PMID:17100997
- GRAP: red, (biallelic; Deafness, autosomal recessive 114, MIM#	618456) PMID:30610177
- NEBL: amber, (monoallelic; Hypertrophic cardiomyopathy; dilated cardiomyopathy) PMID:27186169
- STEEP1: green, (x-linked; Intellectual developmental disorder, X-linked 107, MIM# 	301013) PMID:29374277 PMID:31822863
- TENM4: amber, (monoallelic; Neurodevelopmental disorder, MONDO:0700092; tremor, hereditary essential, 5 MONDO:0014756) PMID:41449293 PMID:36689009
- HLCS: green, (biallelic; Holocarboxylase synthetase deficiency, MIM# 253270) PMID:10190325
- RELA: green, (monoallelic; Mucocutaneous ulceration, chronic, MIM#	618287; Impaired NFkB activation) PMID:28600438 PMID:29305315
- GABRG1: red, (monoallelic; Developmental and epileptic encephalopathy MONDO:0100062)
- CHRNG: green, (biallelic; Escobar syndrome, MIM# 265000; Multiple pterygium syndrome, lethal type, MIM# 253290) PMID:16826520 PMID:16826531
- SGO1: amber, (biallelic; Chronic atrial and intestinal dysrhythmia, MIM# 616201) PMID:25282101
- ALOX12B: green, (biallelic; Ichthyosis, congenital, autosomal recessive 2, MIM# 242100) PMID:16116617 PMID:11773004
- PRODH: green, (biallelic; Hyperprolinaemia, type I 239500; Proline oxidase deficiency) PMID:17412540 PMID:12217952
- DENND5B: green, (monoallelic; Neurodevelopmental disorder with white matter anomalies, MONDO:0700092, DENND5B-related)
- KCNJ6 (potassium inwardly rectifying channel subfamily J member 6): green, (monoallelic; Keppen-Lubinsky syndrome, MIM# 614098; MONDO:0013572) PMID:25620207 PMID:29852244
- MED22: amber, (biallelic; complex neurodevelopmental disorder MONDO:0100038)
- SPTSSA: amber, (both monoallelic and biallelic; Spastic paraplegia 90B, autosomal recessive , MIM# 620417; Spastic paraplegia 90A, autosomal dominant, MIM# 620416) PMID:36718090 PMID:40533086
- PMVK: green, (both monoallelic and biallelic; Porokeratosis 1, multiple types, MIM# 175800; Autoinflammatory syndrome, MONDO:0019751, PMVK-related) PMID:26202976 PMID:37364720
- TNXB: green, (biallelic; Ehlers-Danlos syndrome, classic-like, 1 MIM# 606408) PMID:28306229 PMID:28306225
- MCOLN1: green, (both monoallelic and biallelic; Mucolipidosis IV, MIM# 252650; MONDO:0009653) PMID:17239335 PMID:25156245
- MED16: green, (biallelic; Guillouet-Gordon syndrome MIM#621220)
- DACT1: amber, (monoallelic; Townes-Brocks syndrome 2 (OMIM #617466)) PMID:22610794
- RHOA: green, (other; Ectodermal dysplasia with facial dysmorphism and acral, ocular, and brain anomalies, somatic mosaic, MIM# 618727) PMID:31570889 PMID:31821646
- ADGRB3: red, (biallelic; Intellectual disability MONDO:0001071) PMID:30659260 PMID:18628273
- PRODH2: red, (biallelic; hydroxyprolinemia MONDO:0009374) PMID:27139199
- FRY: amber, (biallelic; Neurodevelopmental disorder MONDO:0700092) PMID:31487712 PMID:27457812
- CFAP65: green, (biallelic; Spermatogenic failure 40	618664) PMID:31501240 PMID:31413122
- TRAPPC6B: green, (biallelic; Neurodevelopmental disorder with microcephaly, epilepsy, and brain atrophy, MIM# 617862) PMID:28626029 PMID:28397838
- SLC1A3: green, (monoallelic; Episodic ataxia, type 6, MIM# 612656) PMID:19139306 PMID:16116111
- ADAMTS15: green, (biallelic; Arthrogryposis, distal, type 12, MIM# 620545)
- DHX37: green, (both monoallelic and biallelic; 46,XY sex reversal 11, MONDO:8000015; Neurodevelopmental disorder with brain anomalies and with or without vertebral or cardiac anomalies, MIM#618731) PMID:31337883 PMID:31745530
- TYROBP: green, (biallelic; Polycystic lipomembranous osteodysplasia with sclerosing leukoencephalopathy 1, MIM# 221770) PMID:10888890 PMID:12370476
- CCM2: green, (monoallelic; Cerebral cavernous malformations-2 MIM#603284) PMID:14624391 PMID:18779516
- INPP5K: green, (biallelic; Muscular dystrophy, congenital, with cataracts and intellectual disability MIM#617404) PMID:28190456 PMID:28190459
- WDR48: red, (biallelic; Hereditary spastic paraplegia MONDO:0015150) PMID:24482476
- BTK: green, (x-linked; Agammaglobulinaemia, X-linked 1, MIM# 300755; Isolated growth hormone deficiency, type III, with agammaglobulinaemia, MIM# 307200) PMID:8013627 PMID:7849697
- WLS: green, (biallelic; Zaki syndrome, MIM#619648)
- RAB11A: green, (monoallelic; Neurodevelopmental disorder MONDO:0700092, RAB11A-related) PMID:29100083 PMID:33875846
- ASPRV1: green, (monoallelic; Ichthyosis, lamellar, autosomal dominant, MIM# 146750; palmoplantar keratoderma)
- APOA1: green, (both monoallelic and biallelic; Amyloidosis, hereditary systemic 3, MIM#	620657; Amyloidosis, 3 or more types MIM#105200)
- DSE (dermatan sulfate epimerase): green, (biallelic; Ehlers-Danlos syndrome, musculocontractural type 2 - MIM#615539) PMID:28306229 PMID:23704329
- STAC3: green, (biallelic; Myopathy, congenital, Baily-Bloch, MIM# 255995) PMID:23736855 PMID:28411587
- ROR1: amber, (biallelic; Deafness, autosomal recessive 108, MIM#	617654) PMID:27162350
- SLC35A1 (solute carrier family 35 member A1): green, (biallelic; Congenital disorder of glycosylation, type IIf, MIM# 603585) PMID:28856833 PMID:23873973
- INCENP: amber, (biallelic; Oocyte/zygote/embryo maturation arrest MONDO:0014769, INCENP-related) PMID:41005306
- LGI1: green, (both monoallelic and biallelic (but biallelic mutations cause a more severe disease form); Epilepsy, familial temporal lobe, 1, MIM# 6000512; Developmental and epileptic encephalopathy 121, MIM# 621475) PMID:18711109 PMID:12205652
- EXOSC8 (exosome component 8): green, (biallelic; Pontocerebellar hypoplasia, type 1C, MIM# 616081) PMID:24989451
- YTHDC2 (YTH N6-methyladenosine RNA binding protein C2): green, (biallelic; Primary ovarian failure, MONDO:0005387)
- MT-CO2: green, (mitochondrial; Mitochondrial respiratory chain complex deficiency, MONDO:0000066, MT-CO2-related) PMID:37640115 PMID:34325999
- LCK: green, (biallelic; Immunodeficiency 22 MIM# 615758; Recurrent infections) PMID:22985903 PMID:1579166
- DYNLT2B: green, (biallelic; Short-rib thoracic dysplasia 17 with or without polydactyly, MIM# 617405) PMID:26044572 PMID:25830415
- AMPD1: red, (biallelic; Myopathy due to myoadenylate deaminase deficiency (MIM#615511)) PMID:21343608 PMID:27296017
- HAAO: green, (biallelic; Vertebral, cardiac, renal, and limb defects syndrome 1 MIM#617660; NAD deficiency) PMID:28792876
- MMAA: green, (biallelic; Methylmalonic aciduria, vitamin B12-responsive, cblA type, MIM# 251100)
- ECEL1P2: red, (unknown)
- NCAPH: red, (biallelic; Microcephaly 23, primary, autosomal recessive 617985) PMID:27737959
- DPH2: green, (biallelic; Developmental delay with short stature, dysmorphic facial features, and sparse hair 2, MIM# 620062; Diphthamide-deficiency syndrome) PMID:32576952 PMID:27421267
- TRRAP: green, (monoallelic; Developmental delay with or without dysmorphic facies and autism (MIM#618454)) PMID:30827496 PMID:31231791
- CD247: green, (biallelic; Immunodeficiency 25, MIM# 610163; Absent T cells) PMID:16672702
- GLB1: green, (biallelic; GM1 gangliosidosis MONDO:0018149; Mucopolysaccharidosis type IVB (Morquio) MIM#253010) PMID:24156116
- PSMF1: green, (biallelic; Complex neurodevelopmental disorder with motor features, MONDO:0100516, PSMF1-related)
- TBX3: green, (monoallelic; Ulnar-mammary syndrome, MIM# 181450; MONDO:0008411) PMID:9207801 PMID:19938096
- TRIM44: red, (monoallelic; Aniridia 3 MONDO:0014938) PMID:26394807
- RHOB: amber, (monoallelic; Cerebral palsy MONDO:0006497, RHOB-related) PMID:32989326 PMID:39080495
- GJA1: green, (both monoallelic and biallelic; Oculodentodigital dysplasia, autosomal recessive, MIM# 257850; Oculodentodigital dysplasia, MIM# 164200) PMID:19338053
- UTS2B: red, (unknown)
- KCTD13: red, (monoallelic; Neurodevelopmental disorder (MONDO#0700092), KCTD13-related) PMID:33409479 PMID:22596160
- TRAPPC2L: green, (biallelic; Neurodevelopmental disorder - MONDO:0700092, TRAPPC2L-related) PMID:36849228 PMID:32843486
- VEGFC (vascular endothelial growth factor C): green, (monoallelic; Lymphatic malformation 4, MIM#615907) PMID:23410910 PMID:24744435
- AARS2: green, (biallelic; Combined oxidative phosphorylation deficiency 8 MIM#614096; Leukoencephalopathy, progressive, with ovarian failure MIM#615889) PMID:30706699 PMID:27839525
- TFR2: green, (biallelic; Haemochromatosis, type 3 (MIM#604250)) PMID:24847265 PMID:29743178
- DYNC1H1 (dynein cytoplasmic 1 heavy chain 1): green, (monoallelic; dyneinopathy MONDO:1040031) PMID:25512093 PMID:28196890
- BCAM: red, (unknown)
- ADRA2A: red, (monoallelic; Lipodystrophy, familial partial, type 8, OMIM #620679) PMID:27376152
- HGF: green, (both monoallelic and biallelic; Deafness, autosomal recessive 39, MIM# 608265; Lymphoedema, MONDO:0019297, HGF-related) PMID:19576567 PMID:38676400
- TBX18: green, (monoallelic; Congenital anomalies of kidney and urinary tract 2, MIM# 143400) PMID:26235987
- CDK19 (cyclin dependent kinase 19): green, (monoallelic; Intellectual disability; epileptic encephalopathy) PMID:32330417
- SLC9A9: red, (monoallelic; Autism susceptibility 16, MIM# 613410) PMID:18621663 PMID:14569117
- GON4L: green, (biallelic; Li-Takada-Miyake syndrome, MIM#	621212) PMID:39500882 PMID:21937992
- PHEX: green, (x-linked; Hypophosphatemic rickets, MIM#307800)
- CDC45: green, (biallelic; Meier-Gorlin syndrome 7, MIM 617063) PMID:31474763
- USP7: green, (monoallelic; Hao-Fountain syndrome, MIM# 616863; MONDO:0014805) PMID:26365382 PMID:30679821
- SFTPB: green, (biallelic; Surfactant metabolism dysfunction, pulmonary, 1, MIM# 265120) PMID:8163685 PMID:8021783
- TBX2: green, (monoallelic; Vertebral anomalies and variable endocrine and T-cell dysfunction - MIM#618223; Hearing loss disorder, MONDO:0005365, TBX2-related) PMID:29726930 PMID:23727221
- PHF11: red, (unknown)
- SLC7A14: red, (biallelic; Retinitis pigmentosa 68, MIM# MIM#615725) PMID:31921845 PMID:30924391
- CALCRL: red, (biallelic; ?Lymphatic malformation 8 (MIM# 618773); hydrops fetalis)
- NEK10: green, (biallelic; Ciliary dyskinesia, primary, 44, MIM# 618781) PMID:31959991
- PIEZO1: green, (both monoallelic and biallelic; Lymphatic malformation 6, 616843; Dehydrated hereditary stomatocytosis with or without pseudohyperkalemia and/or perinatal edema, 194380) PMID:23695678 PMID:26333996
- KDM2B: green, (monoallelic; neurodevelopmental disorder MONDO#0700092, KDM2B-related) PMID:36322151 PMID:40420380
- GPKOW: green, (x-linked; syndromic disease, MONDO:0002254, GPKOW-related) PMID:28612833 PMID:40221893
- JARID2: green, (monoallelic; Developmental delay with variable intellectual disability and dysmorphic facies (DIDDF), MIM#620098) PMID:23294540 PMID:33077894
- KCNJ16 (potassium inwardly rectifying channel subfamily J member 16): green, (biallelic; Inherited renal tubular disease, MONDO:0015962, KCNJ16-related; Renal tubulopathy) PMID:33811157 PMID:33840812
- VAC14: green, (biallelic; Striatonigral degeneration, childhood-onset, MIM#617054) PMID:27292112 PMID:31392254
- RPGRIP1: green, (biallelic; Cone-rod dystrophy 13 (MIM#608194) , Leber congenital amaurosis (MIM#61382)) PMID:33308271 PMID:31666973
- SLC6A20: red, (monoallelic; Hyperglycinuria, MIM# 138500) PMID:24816252 PMID:19033659
- CNOT1: green, (monoallelic; Vissers-Bodmer syndrome, MIM#619033; Holoprosencephaly 12, with or without pancreatic agenesis) PMID:31006513 PMID:21679367
- NME3 (NME/NM23 nucleoside diphosphate kinase 3): red, (biallelic; Hypotonia; Neurodegeneration) PMID:30587587
- DAZ3: red, (unknown)
- MICB: red, (unknown)
- PDE6A: green, (biallelic; Retinitis pigmentosa 43 - MIM#613810) PMID:35033039 PMID:34926197
- STX16: green, (monoallelic; Pseudohypoparathyroidism type 1b MIM#: 603233) PMID:1456170 PMID:15579741
- FECH: green, (biallelic; Protoporphyria, erythropoietic, 1 177000 AR) PMID:20105171 PMID:23016163
- POU4F3: green, (monoallelic; Deafness, autosomal dominant 15, MIM# 602459) PMID:18228599 PMID:9506947
- TRPM3 (transient receptor potential cation channel subfamily M member 3): green, (monoallelic; Neurodevelopmental disorder with hypotonia, dysmorphic facies, and skeletal anomalies, with or without seizures, MIM# 620224; Cataract 50 with or without glauco) PMID:31278393 PMID:25090642
- FN1: green, (monoallelic; Glomerulopathy with fibronectin deposits 2 (MIM#601894); Spondylometaphyseal dysplasia, corner fracture type (MIM#184255)) PMID:29100092
- MAU2 (MAU2 sister chromatid cohesion factor): green, (monoallelic; Cornelia de Lange syndrome 7, MIM# 621570) PMID:41332805 PMID:37962004
- KDM5A: green, (both monoallelic and biallelic; El Hayek-Chahrour neurodevelopmental syndrome, MIM# 620820; Neurodevelopmental disorder MONDO:0700092, KDM5A-related) PMID:21937992 PMID:33350388
- ERBB2: amber, (both monoallelic and biallelic; Visceral neuropathy, familial, 2, autosomal recessive, MIM#	619465; Congenital heart disease - left ventricular outflow tract obstruction defects) PMID:40329538 PMID:33720042
- KMT2E: green, (monoallelic; O'Donnell-Luria-Rodan syndrome, MIM# 618512) PMID:31079897
- RNH1: green, (biallelic; Encephalopathy, acute, infection-induced, susceptibility to, 12 MIM#620461) PMID:37191094
- CAMLG (calcium modulating ligand): red, (biallelic; Congenital disorder of glycosylation type IIz, OMIM# 620201)
- ALG8: green, (both monoallelic and biallelic; Congenital disorder of glycosylation, type Ih, MIM# 608104; Polycystic liver disease 3 with or without kidney cysts, MIM#	617874) PMID:26066342 PMID:28375157
- NME5: green, (biallelic; Ciliary dyskinesia, primary, 48, without situs inversus MIM#620032) PMID:32185794 PMID:33635012
- GUSB: green, (biallelic; Mucopolysaccharidosis VII, MIM# 253220; MONDO:0009662)
- DSC3 (desmocollin 3): amber, (biallelic; Hypotrichosis and recurrent skin vesicles MIM#613102) PMID:19765682 PMID:31790667
- DYNC2H1: green, (biallelic; Short-rib thoracic dysplasia 3 with or without polydactyly, MIM# 613091; MONDO:0013127) PMID:19442771 PMID:19361615
- NUP54: amber, (biallelic; Dystonia 37, early-onset, with striatal lesions, MIM#	620427; Early onset dystonia)
- CFAP54 (cilia and flagella associated protein 54): green, (biallelic; Ciliary dyskinesia, primary, 54, MIM:621125; Spermatogenic failure 98, MIM# 621124) PMID:26224312 PMID:36593121
- HSD11B1: amber, (monoallelic; Cortisone reductase deficiency 2, MIM# 614662) PMID:21325058
- SAR1B: green, (biallelic; Chylomicron retention disease, MIM# 246700) PMID:12692552
- CFP: green, (x-linked; Properdin deficiency, X-linked MIM#312060) PMID:8871668 PMID:10909851
- ANKLE2: green, (biallelic; Microcephaly 16, primary, autosomal recessive, MIM# 616681) PMID:25259927 PMID:30214071
- BCO1: red, (unknown)
- PPP3R1: red, (monoallelic; Deafness, autosomal dominant 58	 MIM#615654) PMID:32337552 PMID:19159392
- SDR9C7: green, (biallelic; Ichthyosis, congenital, autosomal recessive 13 MIM#617574) PMID:28173123 PMID:28369735
- HOXD4: red, (unknown)
- NLGN1: red, (biallelic; intellectual disability; autism) PMID:30460678
- FMO5: red, (monoallelic; Congenital heart disease, MONDO:0005453)
- XRCC4: green, (biallelic; Short stature, microcephaly, and endocrine dysfunction, MIM# 616541; MONDO:0014686) PMID:25839420 PMID:25728776
- EFHC1: red, (monoallelic; {Epilepsy, juvenile absence, susceptibility to, 1}, 607631; {Myoclonic epilepsy, juvenile, susceptibility to, 1}, 254770) PMID:31056551 PMID:28370826
- CBS: green, (biallelic; Homocystinuria, B6-responsive and nonresponsive types, 236200; Thrombosis, hyperhomocysteinemic, 236200) PMID:7506602 PMID:10338090
- DIP2B: red, (monoallelic; Mental retardation, FRA12A type, MIM# 136630) PMID:17236128 PMID:33688487
- KCTD1: green, (monoallelic; Scalp-ear-nipple syndrome MIM#181270; Dental radicular dysplasia, MIM# 621434) PMID:23541344 PMID:31324836
- PPM1K: amber, (biallelic; Maple syrup urine disease, mild variant, MIM#615135) PMID:23086801 PMID:36706222
- NPAS2 (neuronal PAS domain protein 2): red, (biallelic; Non-obstructive azoospermia) PMID:25956372
- MT-TL2: green, (mitochondrial; Mitochondrial disease (MONDO:0044970), MT-TL2-related) PMID:8923013 PMID:12398839
- MYH3: green, (both monoallelic and biallelic; Arthrogryposis, distal, type 2A (Freeman-Sheldon) 193700; Arthrogryposis, distal, type 2B3 (Sheldon-Hall) 618436) PMID:25957469 PMID:26544689
- RHOG: amber, (biallelic; Genetic HLH, MONDO:0015541, RHOG-related) PMID:33513601
- FGF3: green, (biallelic; Deafness, congenital with inner ear agenesis, microtia, and microdontia, MIM#610706) PMID:21480479 PMID:21306635
- UNG: green, (biallelic; Immunodeficiency with hyper IgM, type 5, MIM#608106) PMID:12958596
- SMARCB1 (SWI/SNF related BAF chromatin remodeling complex subunit B1): green, (monoallelic; Coffin-Siris syndrome 3, MIM# 614608) PMID:34205270 PMID:31530938
- FOXN1: green, (both monoallelic and biallelic (but biallelic mutations cause a more severe disease form); T-cell immunodeficiency, congenital alopecia, and nail dystrophy MONDO:0011132) PMID:10206641 PMID:20978268
- ALDH7A1: green, (biallelic; Epilepsy, pyridoxine-dependent, MIM# 266100) PMID:32969477
- CSGALNACT1 (chondroitin sulfate N-acetylgalactosaminyltransferase 1): green, (biallelic; Skeletal dysplasia, mild, with joint laxity and advanced bone age, MIM# 618870) PMID:31705726 PMID:31325655
- ATP5PO: green, (biallelic; Mitochondrial complex V (ATP synthase) deficiency, nuclear type 7, MIM# 620359) PMID:34954817 PMID:35621276
- GSR: amber, (biallelic; Haemolytic anaemia due to glutathione reductase deficiency, MIM# 618660) PMID:17185460 PMID:31122244
- MOCOS: green, (biallelic; Xanthinuria type II, MIM#603592) PMID:11302742 PMID:17368066
- RP1L1: green, (both monoallelic and biallelic (but biallelic mutations cause a more severe disease form); Occult macular dystrophy (MIM#613587) AD; Retinitis pigmentosa 88 (MIM#618826) AR) PMID:23281133 PMID:30025130
- NT5C3A: green, (biallelic; Anaemia, haemolytic, due to UMPH1 deficiency, MIM# 266120) PMID:11369620 PMID:12714505
- EIF4G1 (eukaryotic translation initiation factor 4 gamma 1): red, (monoallelic; {Parkinson disease 18} 614251) PMID:21907011 PMID:23408866
- EXOSC10: amber, (monoallelic; Microcephaly, MONDO:0001149,  EXOSC10-related) PMID:41132091
- LIPT2: green, (biallelic; Encephalopathy, neonatal severe, with lactic acidosis and brain abnormalities, MIM#617668) PMID:28757203
- RIPK3: amber, (biallelic; Hereditary susceptibility to infections, MONDO:0015979, RIPK3-related; Recurrent HSV encephalitis) PMID:37083451
- CD209: red, (monoallelic; {Dengue fever, protection against} MIM#614371; {HIV type 1, susceptibility to} MIM#609423)
- PRKCSH (PRKCSH beta subunit of glucosidase II): green, (monoallelic; Polycystic liver disease 1 (MIM#174050)) PMID:11047756 PMID:29038287
- NLRP3: green, (monoallelic; Familial cold inflammatory syndrome 1, MIM#120100; Muckle-Wells syndrome, MIM#191900) PMID:25038238
- MYOZ2: red, (monoallelic; Hypertrophic cardiomyopathy, MONDO:0005045) PMID:17347475 PMID:18591919
- PTDSS1: green, (monoallelic; Lenz-Majewski hyperostotic dwarfism MIM#151050) PMID:24241535 PMID:29341480
- ELL3: green, (monoallelic; Pregnancy loss, recurrent, susceptibility to, MONDO:0000144, ELL3-related) PMID:39820605
- EDAR: green, (both monoallelic and biallelic (but biallelic mutations cause a more severe disease form); autosomal dominant hypohidrotic ectodermal dysplasia MONDO:0015884; autosomal recessive hypohidrotic ectodermal dysplasia MONDO:0016619) PMID:10431241 PMID:20301291
- GYPA: red, (monoallelic; [Blood group, MNSs system] 111300)
- COL8A2: green, (monoallelic; Corneal dystrophy, Fuchs endothelial, 1, MIM# 136800; Corneal dystrophy, posterior polymorphous 2, MIM# 609140) PMID:11689488 PMID:15914606
- L3MBTL1: red, (monoallelic; Affected tissue: myeloid lineages; Phenotype resulting from under expression: lymphoid malignancy) PMID:23543057 PMID:15123827
- MYH2: green, (both monoallelic and biallelic; Proximal myopathy and ophthalmoplegia, MIM# 605637) PMID:20418530 PMID:15548556
- DCTN1 (dynactin subunit 1): green, (monoallelic; Neuronopathy, distal hereditary motor, type VIIB, MIM# 607641; MONDO:0011879) PMID:12627231 PMID:15326253
- STAG3: green, (biallelic; Premature ovarian failure 8 MIM#615723; Spermatogenic failure 61, MIM# 619672) PMID:24597867 PMID:26059840
- HNRNPK: green, (monoallelic; Au-Kline syndrome MIM#616580) PMID:30998304 PMID:26173930
- MT-CYB: green, (mitochondrial; mitochondrial respiratory chain complex deficiency, MONDO:0000066, MT-CYB-related) PMID:39858655 PMID:34804306
- C1orf146: red, (biallelic; Infertility disorder, MONDO:0005047, C1orf146-related) PMID:40374915 PMID:37270785
- SIN3B: green, (monoallelic; Neurodevelopmental disorder, MONDO:0700092, SIN3B-related)
- ASXL2 (ASXL transcriptional regulator 2): green, (monoallelic; Shashi-Pena syndrome, MIM# 617190) PMID:27693232 PMID:33751773
- AFG2A: green, (biallelic; Neurodevelopmental disorder with hearing loss, seizures, and brain abnormalities, MIM# 616577) PMID:30009132 PMID:29343804
- PTPMT1: green, (biallelic; Neurodevelopmental disorder with ataxia and brain abnormalities, MIM# 621199) PMID:39279645 PMID:37672386
- KIF26A: green, (biallelic; Cortical dysplasia, complex, with other brain malformations 11, MIM# 620156)
- KCNN3: green, (monoallelic; Zimmermann-Laband syndrome 3; MIM#618658)
- EGR2: green, (both monoallelic and biallelic (but biallelic mutations cause a more severe disease form); Charcot-Marie-Tooth disease, type 1D 607678 AD; Dejerine-Sottas disease 145900 AD, AR) PMID:11523566 PMID:31852952
- POPDC2: green, (biallelic; Cardiac conduction disease with or without cardiomyopathy 2, MIM# 621367) PMID:39006410 PMID:32535041
